Gene set: regulation of meiotic cell cycle
Species: Homo sapiens
Database: Harmonizome dataset GO Biological Process Annotations 2023
Description: Any process that modulates the rate or extent of progression through the meiotic cell cycle. (Gene Ontology, GO_0051445)
Link: http://amigo.geneontology.org/amigo/term/GO_0051445
Set type: biological process
Association: gene-biological process associations from curated gene annotations
Measurement: association by literature curation

Genes (21):
ANAPC1 ANAPC10 ANAPC11 ANAPC13 ANAPC15 ANAPC16 ANAPC2 ANAPC4 ANAPC5 ANAPC7 CDC16 CDC20 CDC23 CDC26 CDC27 CNTD1 DUSP1 FZR1 METTL3 NPPC SPATA22
